# GO0031669 cellular response to nutrient levels

Organism: Homo sapiens
Source: miEAA, miRWalk GO mature

microRNAs (36):
- hsa-miR-423-5p
- hsa-miR-98-5p
- hsa-miR-29b-3p
- hsa-miR-222-3p
- hsa-miR-16-5p
- hsa-miR-17-5p
- hsa-miR-221-3p
- hsa-miR-128-3p
- hsa-miR-100-5p
- hsa-miR-21-5p
- hsa-miR-19b-3p
- hsa-miR-652-3p
- hsa-miR-99b-5p
- hsa-miR-130b-3p
- hsa-miR-744-5p
- hsa-miR-335-5p
- hsa-miR-30e-5p
- hsa-miR-181b-5p
- hsa-let-7b-5p
- hsa-miR-144-3p
- hsa-miR-17-3p
- hsa-miR-296-3p
- hsa-miR-877-5p
- hsa-miR-192-5p
- hsa-miR-320a-3p
- hsa-miR-182-5p
- hsa-miR-27a-3p
- hsa-miR-148b-3p
- hsa-miR-1256
- hsa-miR-99a-5p
- hsa-miR-186-5p
- hsa-miR-31-5p
- hsa-miR-155-5p
- hsa-miR-425-5p
- hsa-miR-27b-3p
- hsa-miR-30a-5p
